Organism: Homo sapiens
Source: ChIP-Atlas target genes
Method: ChIP-seq peaks within 1 kb of the transcription start site, averaged over public experiments; at most 1,000 genes are listed

Genes ranked by mean peak score (1000):
NPAS4, XKR7, IQSEC3, TBC1D30, GNS, HTR5A, SAMD8, USP19, INTS12, GSTCD, GLRA1, MTRNR2L2, G6PC3, CELSR3, L1CAM, YBEY, MCM3AP, PRPF40B, TRIB3, ANKRD40, GABPA, ATP5PF, USP32, CDK11A, PRSS27,
MTRNR2L8, CDK11B, CPLX2, RAB37, NKIRAS2, DNAJC7, TMEM14C, TERF2, EPHA10, BARHL1, RPS7, GDI2, DGCR8, ZNRD2, COG3, TSGA10, C2orf15, SEC23A, BIRC6, SST, TMEM250, RCOR3, SLC39A3, ATAD3B, CCAR2,
STX16, CYB5R4, CCNT2, MAPK8IP2, ATXN7L3, TUFM, SH2B1, RMND1, DCPH1, DNAAF8, ANKS3, NFE2L2, LRRC37A3, TMEM230, TRIP12, FBXO36, SF3B6, FAM228B, KLLN, ZNF337, GDAP1L1, IPO4, ZBTB45, PANK3, SCRT1,
FRA10AC1, PHF7, BAP1, TRMT2A, RANBP1, TSTD2, SNX11, NCBP1, LHFPL5, KCTD5, STMN3, SLC39A13, CHGB, SMIM20, POLR3D, MTIF3, CYTH1, ETV3, MRPS15, TOP3B, HPCA, OARD1, NFYA, SEC24A, NME1-NME2,
NME1, VPS33A, PRICKLE4, FRS3, EMC8, COX4I1, VPS26C, SF3A2, PYM1, PLEKHJ1, ZDHHC5, METTL21A, ZBTB2, SNAP25, IRF9, PCID2, CUL4A, KATNA1, PTPRN, CEP170B, VPS9D1, ZFX, VWC2L, SCAP, RAD54L2,
PYCR2, NPPB, TOMM40, LONP1, CATSPERD, OPA1, SLC12A5, NRSN1, GART, GTF2E2, UTP3, AURKAIP1, DDX1, SMARCD2, CEBPB, ZNF740, CSAD, GTF3C3, GFM1, TTLL12, MED23, OGDHL, ZER1, NUP153, TPR,
ODR4, AAR2, ZKSCAN2, UBE2J2, HES3, CHCHD5, GRM1, DEDD, SCAND1, RGP1, GBA2, TIGD1, EIF4E2, C9orf85, ABHD17B, STAT3, DUS1L, TBC1D13, PSMB6, PTEN, PPP6C, ZNF341, TMEM14B, NDUFAF5, ESF1,
PGAP3, ERBB2, SCLY, RUVBL1, EEFSEC, USP30, TTBK2, UNC80, MAZ, TMEM181, SCGN, HYOU1, SCRT2, SKIDA1, PPP4R3A, METTL8, DCAF17, TSSC4, SDHAF2, CPSF7, FBXW2, LEPROT, LEPR, GGA1, NRSN2,
REXO4, EXOC5, AP5M1, ASXL1, SLC33A1, COPS7A, NPHP3, UBR5, TRAK2, STRADB, GGNBP2, CYP4V2, POFUT1, PLAGL2, CCDC9, SLC39A7, RXRB, TMEM101, UPF3A, DR1, COPS4, MRPL38, SRRM3, MAP3K4, PRMT5,
PLEKHM3, NOXA1, CHRM4, CDK5RAP1, CSTF1, AURKA, EIF2S3, DCAF10, ELF2, VGF, MRPS23, MBD6, NEURL2, CTSA, SEZ6, PEX3, ADAT2, PSMF1, FAF1, USP24, NOL7, YARS1, S100PBP, PDE1C, AIFM2,
MTIF2, GID8, DIDO1, DDX42, CCDC47, NUF2, DCP1A, RABEP2, ZNF787, DRG2, ZNF805, TRIP4, MRPS10, DPY19L4, POLR2J3, RNF213, PLD3, C19orf47, RDH14, NAA35, UBR4, TNRC6A, CCNC, DNAJC10, TUBGCP3,
TACO1, FBXL13, ARMC10, SENP1, PFKM, HES1, PRKAB1, MEMO1, CDK12, PTCD1, CPSF4, ARHGEF12, NDUFAF1, ZNF764, H4C12, ANK1, TSEN15, MCRIP1, ELOC, DZIP3, CIP2A, NTSR2, MMP24, PPP6R1, CLK2,
RABGGTA, ZFP91, LPXN, WDR74, SLC41A3, TSPAN10, NPLOC4, DDX41, CHRNB2, ZGPAT, DSP, ARFRP1, KANSL3, FOXJ3, KCNH6, GJA10, RAB5IF, MTF2, MRPL12, ZNF451, TIGD6, HMGXB3, NEURL4, LRRC59, UTP4,
DERPC, CHTF8, SAR1B, GRM2, SF3A3, SMIM19, SLC20A2, CLOCK, WASHC2C, PPIL4, CPNE9, TMEM50B, LONP2, ABCC11, DDX5, SMG8, ZCCHC4, TLN1, CREB3, ANAPC11, ALYREF, COMMD1, IFT38, CCT4, MOB4,
SRRT, HEATR5A, SVOP, SDHAF3, ITGB1, RIPK1, SMARCD1, KCNH4, VOPP1, TECPR2, CINP, ZNF428, FAM149B1, ECD, WTAP, SOD2, PPIL3, NIF3L1, ZNF384, PRPF6, CCNL1, UCHL5, RO60, ARNT, TBL3,
NDUFS7, CCDC59, AP3S2, METTL9, PHF1, MRPS18C, HELQ, SNRPB2, SNRPB, ARMH3, RPS16, BCL2L13, EIF4A2, ATG5, PSMD3, EIF5, MAD2L2, NDUFS3, KBTBD4, CTDSP2, NAA20, WDR11, RFXANK, MRPL44, MCM7,
BORCS8, BOD1L1, AP4M1, TMEM222, ERLEC1, ASB3, MARCHF4, TBC1D14, EOLA2, DHX8, CHGA, BACC1, COX16, DYNLT2, ERMARD, PCNX3, GTF2H2C_2, GTF2H2, CHMP2A, ZCCHC14, TXNDC9, EIF5B, SLC30A6, UBN1, TMTC3,
GLYR1, DCLRE1B, CEP290, AP4B1, INTS4, CREBL2, CLK3, SLC25A10, NRL, H4C3, PPM1H, ZNF628, ZBTB40, RPL27, CCZ1B, RNASEH1, FAM76B, CEP57, NFKBIZ, MAN2C1, PIKFYVE, MBTPS1, TCF12, RBM6, LAMP1,
IMMT, EXOSC4, GALK2, COPS2, RBSN, USPL1, HMGB1, UQCC4, INTS5, ZNF76, FBH1, ANKRD16, UBXN6, EAPP, NPDC1, TOMM6, MFF, ZNF48, EXOC2, AP3B2, DDX18, SCNM1, LYSMD1, KCNK12, DCUN1D5,
COASY, PHF13, ATP6V0C, SPHK2, RPL29, RPL18, ZNRF2, ZC3H10, PMPCA, MRPL58, LETM1, ENTR1, DNAJC6, MITD1, UNC50, SLC7A6OS, PRMT7, COA5, ROMO1, NFS1, SCAMP5, ZNF655, HNRNPD, ENOSF1, CLASP1,
ZNF367, PPP4R3B, LUC7L2, FMC1-LUC7L2, FMC1, DRAP1, C11orf68, ARHGEF11, SLC31A1, MRPL3, FKBP15, PDE4C, NCAPH2, MED18, LMF2, TUT1, CTR9, ZBTB9, AARS2, YIPF2, TIMM29, TCTA, STX18, RHOA, CLVS1,
ING5, TMEM242, SYNCRIP, KRAS, UBE2Q1, ASCL2, STRADA, CDC16, MRPS16, MACROH2A1, FBXL20, CTDSPL2, C6orf89, WDR36, TET3, RPS19, DNMT3A, CHKB, ADAM17, RPS3A, SPRYD3, PGBD5, SMIM12, UBE2F, GPR6,
DOT1L, SLC24A1, POLR1B, INTS14, CDIP1, COPS7B, EIF1AD, BANF1, ARHGEF1, TOR1A, STK25, CWC25, VPS25, SH3GL1, SLC35E1, DCAF11, POLR2C, ZNF362, TTI2, S100A8, POLDIP3, FBXL19, UBTF, SNAP47, JMJD4,
TMEM208, PHF19, FBXL9P, GTF2H2C, DNAJC16, TPH2, SOS1, PIP4K2B, CAPRIN2, SART1, COPS6, CCDC92B, YWHAB, UBALD1, STK4, TATDN3, NSL1, BANP, PSMD9, HPD, ZNF251, E2F3, SURF6, SSBP1, ATAD3A,
SETDB2, CAB39L, ATP6V0D1, USP36, POLR3E, INTS1, CDKN2AIP, MTHFD1L, LRCH4, FBXO24, CSNK1E, SGTA, PSRC1, PRPF19, MRPL40, HIRA, TNFRSF12A, TANK, STRN3, MSL1, C19orf53, AP4S1, NFKBIA, MRPL39, ZNF3,
SIRT4, RPL37, E4F1, AQR, HNRNPF, FDXACB1, CFAP68, KDM3A, RNF214, PCSK7, TVP23B, SLC35A3, ERLIN2, ALG10B, TFEB, CCNT1, BUD13, ACVR2A, UBA52, GPATCH8, CRH, ASB6, TSFM, NOP16, HIGD2A,
TEX2, PTGES3, ORMDL3, CAST, HECTD1, RUSF1, MTOR, SETDB1, SLC35B2, KIFC1, BRIX1, SLC45A4, RPS15, SCFD1, TMEM127, SKIL, MRPS31, CIAO1, CSNK1A1, ABHD16A, TIMM23, B3GAT3, NUP54, BRF2, ZCCHC3,
WHR1, DXO, RANBP3, USP42, HOMEZ, EIF3D, UBOX5, SEC22B, MAGI1, LOC110384692, FASTKD5, C4B_2, C4B, C4A, TRDMT1, PBRM1, KAT8, GNL3, ELP5, CTDNEP1, WASL, LAMTOR5, ATXN2L, ASPSCR1, NDFIP2,
FAM227B, DTWD1, CYREN, TRAM2, RRAS, SNX17, EIF2B4, NR1H3, EFTUD2, DNAAF19, ACP2, MRPL21, IGHMBP2, CPPED1, SCO1, KMT2D, ADPRM, SLC25A32, SKIC2, PGAM1, NELFE, SLX9, DCAF13, CBX4, ETF1,
E2F6, MCAT, XRCC5, NOL10, KNOP1, RBM45, LOC114841035, HS3ST2, GPS2, FKBP2, PHF3, MARCHF5, CPEB3, TRIB1, RWDD1, BUB1, ACTR3, ORC4, MBD5, FITM2, ARL6IP1, SMCHD1, DHX30, MYH7B, GSS,
GORASP2, DPH7, CTNNB1, RPS20, ZNF865, ZNF609, ZNF219, PSME4, CNOT2, ACYP2, ZNF891, ZNF10, PA2G4, PMS2, DDX19A, CCDC107, AIMP2, ZNF576, PEX16, IRGQ, CXorf58, BIRC2, ATF3, TRUB2, TEFM,
TDP2, COQ4, ARHGDIA, ACOT13, TFRC, MARCHF7, PKN2, PET117, KAT14, TMA16, SNRPD1, NDUFB7, SNRPE, VIRMA, TM9SF1, SRCAP, SAMD10, LOC730183, EEF1AKMT4-ECE2, EEF1AKMT4, AMMECR1L, ALG3, ZNF624, PUM2, MRPS34,
EME2, RAP2A, NUB1, CRLS1, TRMT6, NBEAL1, MCM8, ZNF165, VTA1, RBBP5, NMBR, MFAP3, FAM114A2, EPRS1, OTUD7B, BAIAP2, RPL3, DPP9, DNAJC14, RBM28, SMG5, EEF2K, PABPN1, GINS3, CMTR2,
YES1, ORC2, KPNA5, SSNA1, MRPL16, GINS1, ANAPC2, TAS1R1, NOL9, RPL31, PTPA, PCBP2, GTF2B, ERCC5, CRAT, TOR1AIP1, RB1, MYG1, SMG1, STAM2, IST1, ZNF425, ZNF398, UCKL1, SYP,
TRAPPC14, EIF3G, BRMS1, TEX261, SPRED2, SNF8, TAF1B, COX7A2, TRAPPC10, ESCO1, TMUB2, SOCS7, SLTM, KPNB1, HIBCH, GKAP1, TRIM46, TMEM115, TAF3, KRTCAP2, JTB, TPRN, NFAT5, ILF3, SPOP,
IDH3B, LUC7L3, FEM1B, ZSCAN12, UBE2Z, TRAPPC6B, SETD2, MDK, LEMD2, ECH1, CPSF1, ABCC6, MAP4K2, DDIT4, CSNK1G2, ADPRS, RPL38, EIF2B5, XRN2, TAF5, NQO2, MVB12A, MDP1, ADRM1, ABT1,
SNRPD3, GUCD1, NET1, URB2, TMEM186, TBL1X, TAF5L, SLX1B, SLX1A, POLR2J, PMM2, NECAP2, NCOA5, MRPL45, INO80B, EVI5, C8orf82, BOLA2B, BOLA2, ZMPSTE24, ZKSCAN4, NR1H2, NDUFAF3, EFCAB13, DALRD3,
ZNF335, REPIN1, HIPK1, IDI1, DSTYK, CBFA2T2, CNOT12, TEAD4, PSD, MRPL10, LRRC46, ZC3H7A, RFC1, P4HB, NSFL1C, ABCB10, ATIC, MLLT1, FBXO33, VPS72, TBC1D19, AP5S1, TSN, LSG1, PRRG2,
NOSIP, CTXN2, H4C15, H4C14, DTD2, CLCN7, AGFG1, CLTC, CAPRIN1, PPP3CB, HSD17B11, CNPPD1, AGRN, RPTOR, MC1R, JRK, NSA2, GFM2, PPP1CB, PGAM5, MED15, KLHL20, PUF60, TIMM22, SRFBP1,
MTMR9, MDC1, KRI1, GARS1, FRG1, RTF2, ZSCAN9, TOMM22, THUMPD1, SERPINB1, CHD1, ZNF862, VPS28, DRAM1, APOLD1, AP4E1, USP45, RRP9, PARP3, NUP107, DUS2, DDX28, BCAS3, SNRNP200, RNF139

Factor: ZBTB25 (zinc finger and BTB domain containing 25)
